# Human T-cell leukemia virus type 2

Organism: Homo sapiens
Source: Enrichr library Rare Diseases AutoRIF ARCHS4 Predictions
Set type: genes associated with a disease
Resource: https://amp.pharm.mssm.edu/geneshot/

Genes (200):
FURIN GRAMD1A PPP6R1 TNFAIP8 ZC3H12A ADAR FBRS LCP1 ELL ITGAX CORO1A IKZF1 EHD1 FNBP1 STXBP2 CH507-9B2.1 TEP1 GMIP CDC42SE1 TYMP THEMIS2 ARHGEF2 TYK2 SASH3 NINJ1
LAPTM5 XAB2 SMAP2 RPS6KA1 KLF13 RELT TFEB EML3 LGALS9 DENND1C IL10RA MYO9B NFKB1 PARP10 MLLT6 HLA-A ADCY7 CYTH1 PTPN6 RASAL3 STAT6 SUN2 HELZ2 KHNYN OSCAR
GNAI2 KDM6B ETS1 NFKB2 PIK3R5 DENND4B GBP2 NFKBIE MAPKAPK2 HLA-E DOCK8 VASP TNFRSF14 DOCK2 GRN TMC6 PIK3CD PARP12 AP5B1 LILRB2 CMTR1 ADORA2A SOCS1 TCIRG1 NCF1
PTK2B ARHGAP27 DHX58 SLAMF1 OAS2 PARP14 MGAT1 MAP2K3 SF1 CD40 LSP1 CCDC88B WIPF1 SIPA1 ARHGEF1 PFKFB3 IL4R MYO1G EHBP1L1 CYBA RAB35 MOB3C SLC15A3 BCL3 TRAF1
EFHD2 SH3BP1 DUSP5 CD53 ARHGAP30 PPP1R18 FMNL1 CRTC2 HLA-B UNC93B1 UPF1 PTPN1 PIK3AP1 CD4 PSD4 SEPTIN9 LYN ARHGAP45 PLEKHO2 AMPD3 NBEAL2 ARID5A GPR132 LRCH4 WDR81
RIN3 GAK MX2 WAS RNF19B TNIP1 LPXN TRIM25 ELF4 STAT5A VAV1 DNM2 PRKCD RUNX3 AKNA STX11 STK40 OGFR TICAM1 HCLS1 IRF7 TRAPPC10 CSK LILRB1 CARMIL2
NLRC5 TGFB1 RNF213 IRF5 IRF1 PILRA ZNFX1 UBALD2 NCKAP1L ARHGAP4 ANAPC2 ISY1-RAB43 CYTH4 GPSM3 SBNO2 CTSZ CD274 RHOG RAPGEF1 LCP2 GRK2 ARAP1 GRK6 ZNF710 ADAM8
CCR5 PPM1M ADGRE5 KDM2A SQOR HCK DOT1L CD48 N4BP1 RASSF5 NOD2 ICAM1 TNFRSF1B DUSP2 MSC MOB3A PIM3 MAN2B1 LITAF CARD11 TMC8 RELB TAP1 TNFAIP2 JAK3
